Transcription factor: RBAK (RB associated KRAB zinc finger)
Species: Homo sapiens
Database: ChEA3 tissue library, circulatory
Content: genes co-expressed with the factor in samples of this tissue

Co-expressed genes (300):
SAMD8, XRN1, MED13, ERBIN, NUFIP2, ARID2, SREK1, ZNF292, USP45, TET2, POLK, USP15, DNAJB14, ZNF654, ATXN7, ZNF791, PHF20L1, ZNF283, SOS2, KTN1, SCAF11, ZMYM2, TAOK1, GOLGA4, SNX13,
ZFYVE16, PPP1R12A, MYSM1, ASH1L, CEP350, ZNF605, GOLGB1, CCDC186, ZNF470, AGO3, KANSL1L, ATAD2B, CYB5R4, SHPRH, BRWD1, REV3L, MKLN1, ZNF347, ZNF37A, LATS1, ZNF644, BDP1, HECTD2, SMC5, FER,
ESCO1, KDM7A, VCPIP1, KMT2C, DHX36, ZDHHC17, TUT4, KIAA0825, FAM135A, AKAP9, OLA1P3, NIPBL, ZC3H11A, HELZ, ZNF529, RBM41, CEP85L, VPS54, CLK4, WHAMMP3, ZNF776, EFCAB5, HAPSTR1, ZNF141, ZNF621,
CEP95, EFCAB13, CCDC30, ZMYM6, ZNF441, PTAR1, SENP6, ZFP14, INTS6, ATRX, UBE3A, MON2, CAPN7, KIAA2012, ZNF44, TEX9, USP34, USF3, DMTF1, SERPINA10, ZEB2, MTO1, GPATCH2L, ZNF800, CREB1,
ZNF225, FEM1B, ROCK1, GOLGA2P5, CDKL5, HLA-L, FNTA, FGFR1OP2, B4GALNT2, SPEF2, PIKFYVE, ZNF445, ZNF655, JAK2, CCNT2, RP11-453N18.1, AC092881.1, KRABD5, AKR1B15, CNTLN, ZNF154, FSD1L, HELB, WHAMMP2, RSBN1,
ZNF506, KLRD1, ZNF638, ZNF708, CRYBG3, CHD9, SLC60A2, PDXDC2P, ODF2L, RP11-484L7.2, INO80D, CTD-2554C21.2, SCLT1, SPOPL, ZNF439, CCDC91, CFL1P1, ZNF136, AK9, TRIM33, MAP3K2, AP000769.1, DENND1B, ZNF37BP, ZNF788P,
C21orf91, BRD10, LYST, VMP1, GALR1, DELEC1, GADL1, CLOCK, SLC35A3, GPR155, RAPGEF6, CRLF3, AFF4, SP3, TIGD1, STK33, TASOR, GCSAML, XIAP, RIF1, ZBTB25, JMJD1C, ZBTB44, APPL1, ZNF587B,
ZNF160, SPAG9, SLC25A36, DYNAP, RP11-632K20.7, PRDM5, GLB1L3, RP11-153M7.3, PHC3, ZNF233, ZNF224, OXR1, ZNF765, TRAPPC3L, LPP, ZNF440, DICER1, N4BP2L2, IGFL4, SMAD2, FMR1, MLH3, TET1, BRWD3, ELF2,
C12orf76, RP11-646I6.3, CCDC125, MBD5, CAPS2, ZNF814, NPAP1, PCNX4, RP11-9J18.1, SMG1, GTF2IP7, AC008072.1, ZNF562, GK5, CHD1, TYW5, PUS7L, ZNF480, TBL1XR1, PTEN, RBMS1, C4BPB, CCDC171, LHFPL5, ACSM2A,
RALGAPA1, PHIP, USP47, ERVW-1, PCNX1, ZNF12, KCNJ13, NSD3, PFN1P2, ARMC8, FAM47E, UBN2, RICTOR, BAZ2B, ARHGAP5, DDHD1, STK3, NPIPB4, PHF3, ZNF549, NIBAN3, RP11-504P24.3, OTULIN, LASP1NB, PDE6A,
TMC2, PTGR2, SOS1, SMCHD1, CCDC66, TOGARAM1, CREBZF, SETD2, APOL4, PPP4R3B, TPH2, KLF8, BMS1P1, CFAP69, ADH4, BCLAF3, ZNF670-ZNF695, DNAJC24, UNC80, BRAF, ZNF431, ZNF615, NF1, CTDSPL2, OR11A1,
NBEAL1, CCDC148, CLHC1, PAPOLG, VNN3P, ANKRD20A19P, N4BP2, RP11-157K17.5, AP3B2, KLHL15, RBM39, CHRM5, CCSER2, ARHGAP42, SETX, UBXN2A, ZNF808, NAMPT, PPP5D1P, ZNF33A, ZNF546, PGBD2, TTC34, TRIP11, CTD-2311M21.2
